Organism: Homo sapiens
Source: ChEA3 tissue library, other lower GI
Content: genes co-expressed with the factor in samples of this tissue

Co-expressed genes (300):
RP11-77K12.5, RP11-64D22.5, IFNWP19, KRT89P, SEC16B, PFN1P9, DEFB131A, RP11-141C7.2, SULT1A3, TMEM238L, C5orf67, MALL, CALR4P, BMS1P3, MYH1, RP11-96C23.11, NBPF7P, RP11-440I14.4, TRBV11-1, FAM25G, AKR1C8, GIMD1, RPL23AP1, LRRC77P, MOXD2P,
NBPF4, FAM187B2P, ENPP7P7, SLC6A21P, RP11-12A20.11, CEACAM20, SNX18P2, RP11-756A22.7, ANTXRL, TRGV4, IMPA1P1, AP003419.11, SLC25A24P1, PHB1P8, AC130709.1, AC073464.7, ST3GAL1P1, RP11-1223D19.2, PDZK1P1, NBPF5P, HNRNPA1P33, AC096579.13, AP1B1P1, CYP4F23P, RP11-83J16.3,
PPP1R2P1, FAM74A3, RBMY2TP, RP1-172N19.1, ZBTB45P1, AC007228.8, LILRP2, FLVCR2, BMS1P21, OR8B1P, HCG27, CTXN2, RP5-875O13.7, GS1-600G8.4, SNX18P26, RP11-214K3.25, CPLX3, PTCHD3P1, HCG22, SLC25A24P2, AC114737.3, RPS9P1, ENPP7P3, TRGV3, RP11-481L19.2,
GLUD1P6, TRBV27, RP11-885B4.2, PDXDC1, BP-2171C21.2, CTD-2134P3.2, ATXN3L, CDRT15, ANTXRLP1, CTD-2547E10.6, RP11-343C2.9, CH17-478G19.2, RP11-250H24.2, PFN1P4, RP11-100G15.12, XX-FW81066F1.2, ZBTB32, PAGE5, RP11-481L19.3, RP5-1059H15.1, CYP4F25P, RP11-586K12.13, AC025263.3, RP11-23J9.6, BMS1P7,
RP11-69H7.2, UBE2L2, RP11-433C9.3, RP11-15B24.3, RP11-345F18.1, LY6L, HSFY2, RP4-614O4.11, MGAM2, UOX, PKD1L3, RP11-690I21.3, CCDC179, OR5BK1P, ENPP7P2, PTMAP4, RP11-84A14.6, RP11-141C7.5, HMGN2P47, RP11-508N22.9, VENTXP6, RP11-303G3.6, RP11-402G3.5, HMGN2P20, RP11-123K3.4,
HNRNPA1P9, MRPS6P2, AP002884.2, RP11-495P10.9, NME2P1, OR10Y1P, RP5-937E21.8, RP11-382B18.5, TRGV1, RP11-403I13.4, API5P2, PFN1P3, ENPP7P4, AC010642.2, TRGV5, PGBD4P3, HNRNPA1P7, RP11-403I13.9, FBP2, BTG1P1, GPR79P, PRSS51, HTR3E, OOSP1, RP11-505K9.4,
STRIP1, TRBV11-3, TMEM247, XXBAC-BPG181B23.6, CTC-479C5.6, AC027682.1, RPL23AP51, HMGN2P27, OR5BA1P, MYADML2, CTC-250P20.2, DEFB109B, FAM27B, RP11-1281K21.2, CCDC196, RPL23AP18, RP11-128B16.5, RP11-369J21.13, ZNF705EP, AC090958.5, SERPINA15P, MT1DP, NBPF6, RBMY2EP, AC005779.2,
RP11-157L3.6, HMGN2P35, RP11-454P7.3, RP13-210D15.9, PRAC2, PTMAP3, RP3-465N24.5, RP11-529I21.2, C3orf85, OR5BT1P, AC093724.2, FMO2, HMGN2P28, SIGLEC17P, AC213203.1, DEFB109D, FOXD3, RP11-50E11.2, PCBP2, CD99P1, SPTLC1P1, HNRNPA1P62, AC007283.4, ACTN3, RPL23AP11,
NIPA2P1, PPP2R2D, KCNJ10, IGHVII-44-2, RPS21P4, AKR1C7P, CDRT15P1, FAM238A, RP11-474N8.9, AC073135.8, CICP6, OR8T1P, IGKJ2, AC010547.9, ACSM4, KRT73, XKR7, HNRNPA1P17, RP11-262H14.11, CPSF1P1, RP11-392E22.5, SIGLEC6, RP11-23J9.7, RP11-212P7.1, ACKR5,
RNY4P13, TRGV2, RP11-236F9.2, IDSP1, ALPP, AGAP13P, AC144568.4, CTD-2012B7.1, OR52H2P, OR52V1P, MT1CP, RP11-741G21.1, VPS11, SMIM2, MYH2, RP11-1221G12.2, RP5-875O13.6, AC007389.1, RBBP4P2, RP11-403F21.4, RPL12P14, ZNF839P1, MS4A15, TRGV8, KRTAP5-2,
FADS2B, RP11-368M16.7, RP11-453E17.3, RP11-403P17.5, RPL7P60, FAM25A, OR2A1, GOLGA8M, ESRRAP2, CRHBP, SVIL2P, RP11-576N17.3, PFN1P6, RP11-723O4.3, RP11-113K21.3, UBE2L4, LMAN1L, GS1-259H13.13, RP11-536C10.20, OR56B4, AC243587.1, HMGN2P5, RP11-550I24.3, AP005242.1, AF213884.1,
RP11-605P22.1, FAM27D1, CSPG4P13, RP11-574E24.3, SPDYE18, AF011889.5, REP15, SIGLEC22P, PGAM2, RP11-55J15.2, ALX3, SMIM31, AC055876.1, PARP4P3, RP11-215A19.2, OR6E1P, UBE2Q2P6, PPP1R2, BPHL, PCBP2P1, DNMT3L, AC005838.2, RP11-6L6.2, NKX2-2, RP11-495P10.10

Transcription factor: TLX1 (T cell leukemia homeobox 1)
